X-linked severe combined immunodeficiency
Mus musculus, Alliance of Genome Resources disease annotations

A severe combined immunodeficiency that is a X-linked SCID that has material basis in mutations in genes encoding common gamma chain proteins shared by the interleukin (IL-2,4,7,9,16 and21) receptors resulting in a non-functional gamma chain, defective interleukin signalling, minimal or ascent T- and NK cells and non-functional B-cells.

Identifier: DOID:0060013
Synonyms: gamma chain deficiency; IMD4; Immunodeficiency 4; SCIDX; SCID-X1; SCIDX1
Parent terms: is a X-linked recessive disease; is a severe combined immunodeficiency
Evidence codes: IEA electronic annotation; TAS traceable author statement

Associated genes (1):
- Il2rg (interleukin 2 receptor, gamma chain): implicated via orthology, IEA based on IL2RG (Hsa), Il2rg (Rno)

Shown not to apply (1):
- Il2rg : not implicated, TAS (Il2rg<tm1Sug>) PMID:8562967; TAS (Il2rg<tm1Cgn>) PMID:7831294
